torsion dystonia 1
Drosophila melanogaster, Alliance of Genome Resources disease annotations

A generalized dystomia characterized by autosomal dominant inheritance of dystonia usually presenting initially as focal, typically in the limbs, but often generalizes with age that has material basis in heterozygous mutation in the TOR1A gene on chromosome 9q34.

Identifier: DOID:0060730
Synonyms: dystonia musculorum deformans 1; dystonia musculorum deformans type 1; DYT1; early-onset generalized torsion dystonia; Early-Onset Primary Dystonia; Early onset torsion dystonia
Parent terms: is a autosomal dominant disease; is a Dystonia Musculorum Deformans
Evidence codes: IEA electronic annotation

Associated genes (1):
- Torsin (torsin): implicated via orthology, IEA based on TOR1A (Hsa), Tor1a (Mmu), ooc-5 (Cel)
